# GCM1 (GCM transcription factor 1)

Organism: Homo sapiens
Source: ChEA3 tissue library, ovary
Content: genes co-expressed with the factor in samples of this tissue

Co-expressed genes (300):
ZNF670-ZNF695, GPM6A, MAP1LC3B2, NANOG, CYP3A43, DRC11, GRM6, RP11-99A14.1, RP11-820K3.3, CRB1, NSRP1, OR10J8P, RP11-434C1.6, ORC4, ARSF, PFN1P1, CTD-2528L19.4, ZC3H12B, NME7, TAS2R39, GEMIN6, ALG11, OLA1P2, DNAJA1P1, CTD-2183H9.3,
SCGB3A2, MPHOSPH9, TTLL2, LGSN, NAP1L6P, GDPGP1, APOBEC3C, HCN1, AC091493.1, SWSAP1, KLLN, RP11-536C10.12, CCNB3, AC016142.1, AC104981.1, AL133335.1, RP11-15G8.1, ST8SIA5, AC000367.1, YBX1P1, DFFB, CLEC1A, ETFBKMT, LRRC69, CYP4F8,
AC073065.3, AC007041.2, FUT2, CES3, CROCCP3, CTD-2026D20.3, SULT1B1, TUBBP1, TCTN1, HMGN2P46, ANGPT4, CA5A, NPFFR1, RPL34P34, TBR1, USHBP1, CYP27C1, KCNB1, RP11-58E21.1, MARCKSL1P2, TPTE2P5, RIPPLY3, FOXP2, BNIP3P41, ATXN3,
RP11-624J6.2, TMPRSS12, AC063976.7, NYAP2, ZNF814, DGKI, NOSTRIN, RP11-586D19.1, AL136097.1, AC009022.1, RP1-296G17.3, RP11-575G13.2, RP11-10O17.1, TRIM22, HMGB1P8, ABHD18, RP11-613H2.2, AC008810.1, AL135745.1, ACSL6, INO80C, AC012066.1, SPMIP8, PARP4P3, GTF2IP7,
BCL7B, ZNF233, TRAT1, AC055733.1, RASGRP3, GTF2IRD1P1, SPTB, KIN, RP11-26H16.1, RP11-472B18.1, TRIM73, TMEM182, EML6, CHCHD3, GBP1P1, LPAR4, DSG3, GUSBP8, CTB-23I7.3, OPALIN, EFCAB10, FTHL17, TRPM1, DZANK1, RBMX2P5,
ZNF766, EPS8L3, RP11-24B13.2, RP4-701O16.5, PRMT8, PSG2, CTD-2547L16.3, MTND5P1, TYR, MKRN9P, APOOP5, ZCWPW2, SHC4, PPP1R42, BCORP1, ARL11, RPS20P4, TMEM45A, GALT, FTO, PNLIP, FRMPD3, RP11-310N16.1, SLC7A14, SPDYE8,
VDAC1P8, MKRN4P, RSKR, INSL6, RSL24D1P4, RP11-164A6.1, RPL7AP65, TPH1, PIGF, RBM22P2, MLLT3, ZNF302, FAM133DP, SPACA7, TRPV6, CNOT2, GNG4, RP11-308D16.2, OR5AN1, SPATA4, RP11-386I23.1, RP11-628J14.1, BCL6, FKBP9P1, KCNJ2,
AC105339.1, RP11-619A10.1, MTRFR, MYO1A, FAM161A, FXYD5, PHGR1, OR7D4, RPP14, ADAM29, GPA33, LRRC36, OR11H3P, RFKP2, TRIM60P17, GABPB2, NOS2P3, GSDMA, ADAM32, KIAA2012, KB-1980E6.2, WDR93, SLC44A3, KRT18P27, RP11-381O7.3,
GXYLT1P4, RP11-216M21.9, RP1-49C23.1, ZNF971P, CCDC159, RP11-1348G14.1, RP11-301G23.1, RP11-552E4.3, RHD, RNASEH2B, RP11-719K4.3, CCNI2, PHB1P14, AC009965.1, RP4-675G8.3, CYP3A5, GMFG, CH17-248H7.3, RP11-680G24.1, RP11-319C21.1, AC007163.1, KPNA5, AIFM1P1, TMC2, RP11-407P18.1,
RP11-807E13.2, CAPS2, GLYATL3, PACRGL, HDIP1, RP11-160N1.11, RP11-432I13.5, RP11-169D4.3, RP11-726G23.12, RP11-68D16.1, SVOP, RPL21P103, PRMT5P1, APOOP4, CCDC102B, DIRAS2, RP4-682E18.1, MYO3B, RP11-43A1.1, DEFA6, RP11-230C9.1, OR7D1P, RP1-138B7.4, RP11-701B6.1, AP000275.64,
ATG4AP1, ANXA13, CTC-308K20.3, RP11-111F5.6, RP11-617J18.1, AC074121.4, SUMO2P3, RP11-626A5.2, AICDA, APOBEC1, HSPE1P6, DAMA-236L13.19, CHCHD2P5, RP11-123C5.5, OLFM4, PSMD10P2, MTND4P11, MTCO1P42, ARRDC5, RP11-535N6.2, ANKRD62, CMB9-14B22.1, RPL21P135, RP11-382D8.5, GXYLT1P3,
PRAMEF18, ALG3P1, NACAP6, PDE6A, HMGB1P12, HTN1, LDHAL6CP, POU5F1B, RP11-116B19.2, FAM91A3P, ZNF20, DELEC1, CD1A, NCALD, DUX4L4, KCNJ6, DISP2, DUX4L28, PCDH8P1, RPLP0P2, PCOTH, SFTPA1, RP11-383G10.3, RPSAP36, LY6G6D
